Organism: Caenorhabditis elegans
Source: WormEnrichr library GO Molecular Function GeneRIF
Set type: genes linked to the term through PubMed papers that mention both

Genes (29):
- rab-5 (small monomeric GTPase)
- glb-5 (Globin domain-containing protein)
- dkf-1 (Serine/threonine-protein kinase dkf-1)
- srh-234 (Serpentine Receptor, class H)
- ric-19 (Resistance to inhibitors of cholinesterase protein 19)
- dop-1 (Dopamine receptor 1)
- ocr-2 (Ion transport domain-containing protein)
- hid-1 (Protein HID1)
- egl-3 (Neuroendocrine convertase 2)
- osm-9 (Ion transport domain-containing protein)
- unc-75 (RRM domain-containing protein)
- rheb-1 (GTP-binding protein Rheb homolog 1)
- glb-33 (G-protein coupled receptors family 1 profile domain-containing protein)
- unc-31 (Calcium-dependent secretion activator)
- npr-1 (Neuropeptide receptor npr-1)
- unc-32 (V-type proton ATPase 116 kDa subunit a 1)
- lon-2 (LONg)
- skn-1 (BZIP domain-containing protein;Protein skinhead-1)
- rab-10 (Ras-related protein Rab-10)
- pmk-1 (Mitogen-activated protein kinase pmk-1)
- crim-1 (Cysteine-rich motor neuron 1 protein;Cysteine-rich motor neuron 1 protein-like)
- nlp-12 (Neuropeptide-Like Protein)
- unc-73 (CRAL-TRIO domain-containing protein;DH domain-containing protein;Rho guanine nucleotide exchange factor 26;Triple functional domain protein)
- unc-43 (Calcium/calmodulin-dependent protein kinase II association-domain domain-containing protein;Calcium/calmodulin-dependent protein kinase type II)
- unc-108 (Ras-related protein Rab-2)
- tom-1 (Lethal giant larvae homologue 2 domain-containing protein;V-SNARE coiled-coil homology domain-containing protein)
- npr-2 (G-protein coupled receptors family 1 profile domain-containing protein)
- ceh-19 (Homeobox protein ceh-19)
- tbc-8 (Rab GTPase-activating protein tbc-8)

Gene list: neuropeptide binding (GO:0042923)
